Compound: R-406
Species: Homo sapiens
Database: DSigDB
Evidence: kinase inhibitor profiling, MRC panel

Targets (36):
- AURKA (aurora kinase A): 10.0% of control activity at 1.00uM
- AURKB (aurora kinase B): 11.0% of control activity at 1.00uM; 12.0% of control activity at 10.00uM
- BTK (Bruton tyrosine kinase): 12.0% of control activity at 1.00uM; 9.0% of control activity at 10.00uM
- CSK (C-terminal Src kinase): 15.0% of control activity at 1.00uM; 10.0% of control activity at 10.00uM
- DDR2 (discoidin domain receptor tyrosine kinase 2): 5.0% of control activity at 1.00uM; 8.0% of control activity at 10.00uM
- EPHB1 (EPH receptor B1): 11.0% of control activity at 10.00uM
- EPHB2 (EPH receptor B2): 14.0% of control activity at 10.00uM
- ERBB4 (erb-b2 receptor tyrosine kinase 4): 7.0% of control activity at 10.00uM
- FGFR1 (fibroblast growth factor receptor 1): 8.0% of control activity at 1.00uM; 3.0% of control activity at 10.00uM
- FLT1 (fms related receptor tyrosine kinase 1): 11.0% of control activity at 0.10uM; 5.0% of control activity at 1.00uM; 4.0% of control activity at 10.00uM
- IKBKE (inhibitor of nuclear factor kappa B kinase subunit epsilon): 3.0% of control activity at 1.00uM; 1.0% of control activity at 10.00uM
- IRAK1 (interleukin 1 receptor associated kinase 1): 4.0% of control activity at 1.00uM; 2.0% of control activity at 10.00uM
- IRAK4 (interleukin 1 receptor associated kinase 4): 6.0% of control activity at 10.00uM
- JAK2 (Janus kinase 2): 3.0% of control activity at 0.10uM; 2.0% of control activity at 1.00uM; -8.0% of control activity at 10.00uM
- LCK (LCK proto-oncogene, Src family tyrosine kinase): 4.0% of control activity at 1.00uM; 5.0% of control activity at 10.00uM
- MAP3K11 (mitogen-activated protein kinase kinase kinase 11): 8.0% of control activity at 0.10uM; 3.0% of control activity at 1.00uM; 2.0% of control activity at 10.00uM
- MAP3K7 (mitogen-activated protein kinase kinase kinase 7): 10.0% of control activity at 1.00uM; -2.0% of control activity at 10.00uM
- MAP3K9 (mitogen-activated protein kinase kinase kinase 9): 4.0% of control activity at 0.10uM; 2.0% of control activity at 1.00uM; 1.0% of control activity at 10.00uM
- MAP4K3 (mitogen-activated protein kinase kinase kinase kinase 3): 2.0% of control activity at 10.00uM
- MAPK9 (mitogen-activated protein kinase 9): 13.0% of control activity at 10.00uM
- MARK3 (microtubule affinity regulating kinase 3): 10.0% of control activity at 10.00uM
- NEK2 (NIMA related kinase 2): 8.0% of control activity at 10.00uM
- NTRK1 (neurotrophic receptor tyrosine kinase 1): 5.0% of control activity at 1.00uM; 3.0% of control activity at 10.00uM
- NUAK1 (NUAK family kinase 1): 5.0% of control activity at 10.00uM
- PAK4 (p21 (RAC1) activated kinase 4): 9.0% of control activity at 1.00uM; 2.0% of control activity at 10.00uM
- PAK5 (p21 (RAC1) activated kinase 5): 9.0% of control activity at 10.00uM
- PDGFRA (platelet derived growth factor receptor alpha): 9.0% of control activity at 1.00uM
- PLK1 (polo like kinase 1): 11.0% of control activity at 10.00uM
- SIK2 (salt inducible kinase 2): 9.0% of control activity at 1.00uM; 8.0% of control activity at 10.00uM
- SRC (SRC proto-oncogene, non-receptor tyrosine kinase): 13.0% of control activity at 0.10uM; 3.0% of control activity at 1.00uM; 1.0% of control activity at 10.00uM
- SYK (spleen associated tyrosine kinase): 6.0% of control activity at 1.00uM; 8.0% of control activity at 10.00uM
- TBK1 (TANK binding kinase 1): 9.0% of control activity at 1.00uM; 10.0% of control activity at 10.00uM
- TSSK1B (testis specific serine kinase 1B): 10.0% of control activity at 1.00uM; 5.0% of control activity at 10.00uM
- ULK1 (unc-51 like autophagy activating kinase 1): 13.0% of control activity at 0.10uM; 3.0% of control activity at 1.00uM; 2.0% of control activity at 10.00uM
- ULK2 (unc-51 like autophagy activating kinase 2): 7.0% of control activity at 1.00uM; 10.0% of control activity at 10.00uM
- YES1 (YES proto-oncogene 1, Src family tyrosine kinase): 12.0% of control activity at 1.00uM; 5.0% of control activity at 10.00uM
